Organism: Macaca mulatta
Source: Gene Ontology annotations
Aspect: biological process
Evidence codes: IEA electronic annotation

Genes annotated directly (1):
- STX7 (syntaxin 7): involved in, IEA

GO term: positive regulation of receptor localization to synapse
Any process that activates or increases the frequency, rate or extent of receptor localization to synapse.
Identifier: GO:1902685
Synonyms: positive regulation of receptor localisation to synapse; up regulation of receptor localisation to synapse; up regulation of receptor localization to synapse; up-regulation of receptor localisation to synapse; up-regulation of receptor localization to synapse; upregulation of receptor localisation to synapse
Parent terms: is a positive regulation of biological process; is a regulation of receptor localization to synapse
Regulates: positively regulates receptor localization to synapse
